Lymphoma_Sagaert10_167genes
Homo sapiens, GeneSigDB

Table 3 Chromosomal regions with differential expression composing the gastric MALT lymphoma signature and relevant genes mapped to these regions aBold are the regions with differential expression found in the 3 gastric MALT lymphoma groups; regions found to be differentially expressed in 2 of the 3 groups are italicized; others are the differentially expressed regions found in 1 of the 3 groups. bGenes encoding proteins with previously reported altered expression in marginal zone lymphoma and/or NK-kB pathway are italicized. Genes were selected from the human genome map (http://www.ensemble.org).

Tissue: Lymphoma
Study organism: Human
Platform: Custom cDNA Array
Source paper: PMID 20081812, Table31

Genes (99):
TNK1 MAPK4 RGS6 LMO1 SPRY2 CXCL9 CCND1 FOS TCL1A IL2 PTPRC TEK SP140 BCL2 INSR ETV7 CCND3 FGFR3 CCR4 RGS1 PBX1 PRKAR1A KMT2A BCL10 IL5
SWAP70 PIM1 MST1R ZAP70 SYK CDC42 KIT ETV6 FGF2 MSH2 NTRK3 PML CASP8 IL21 BTK IL13 MRTFA EPHB1 FGR TYK2 CCND2 RGS9 CDC25C PHF2 PPIC
NFKBIA LTA ITGA9 ARL11 JUNB DLEU2 RGS13 IRF4 UBD MALT1 CXCR5 IL3 PCDH9 DEK BAALC RYK TAL2 ANXA1 DDR1 CDKN1A LCK CSK TCL1B CD27 DAXX
CXCL8 CDC37 CD34 NTRK2 IL10RA IL6 TGFB3 ROR2 RGS2 RELA RGS12 ILF3 KRAS PBX2 NUP98 LPXN FOXP1 PDCD6IP NFKB1 IL4 PCNA IL10RB CTNNB1 EGR1
